# ANKHD1

Organism: Homo sapiens
Source: miEAA, NPInter mature

microRNAs (3):
hsa-miR-185-3p, hsa-miR-186-3p, hsa-miR-433-3p
